Organism: Homo sapiens
Source: Harmonizome dataset HPO Gene-Disease Associations
Set type: phenotype
Association: gene-phenotype associations by mapping disease genes to disease phenotypes
Measurement: association by data aggregation

Genes (21):
- BRCA2 (BRCA2 DNA repair associated)
- FANCI (FA complementation group I)
- GPC3 (glypican 3)
- FANCA (FA complementation group A)
- FANCL (FA complementation group L)
- FANCB (FA complementation group B)
- FANCM (FA complementation group M)
- FANCG (FA complementation group G)
- PALB2 (partner and localizer of BRCA2)
- FANCE (FA complementation group E)
- RBM8A (RNA binding motif protein 8A)
- ERCC4 (ERCC excision repair 4, endonuclease catalytic subunit)
- SLX4 (SLX4 structure-specific endonuclease subunit)
- RAD51C (RAD51 paralog C)
- FOXF1 (forkhead box F1)
- FGFR1 (fibroblast growth factor receptor 1)
- FANCD2 (FA complementation group D2)
- FANCC (FA complementation group C)
- BRIP1 (BRCA1 interacting DNA helicase 1)
- FANCF (FA complementation group F)
- DIS3L2 (DIS3 like 3'-5' exoribonuclease 2)

Gene list: abnormality of the ileum
Link: http://compbio.charite.de/hpoweb/showterm?id=HP:0001549
